# PMC3097115__F5

Organism: Homo sapiens
Source: Harmonizome dataset PFOCR Pathway Figure Associations 2024
Set type: pathway
Association: protein-pathway associations extracted from figures in published literature
Measurement: association by literature curation

PRP-17 and the pre-mRNA splicing pathway are preferentially required for the proliferation versus meiotic development decision and germline sex determination in Caenorhabditis elegans (Pathway Figure Optical Character Recognition, )

Genes (27):
BUD31 CACTIN CPSF6 DDX23 HTATSF1 KIN LSM5 LSM7 PPWD1 PUF60 RBM22 RBMX2 RNF113A RNPS1 SART1 SF1 SF3A1 SF3A3 SF3B1 SF3B3 SF3B4 SNRPA1 SNRPB2 SYF2 TFIP11
U2AF2 ZMAT2

Study: PMC3097115
Link: https://pfocr.wikipathways.org/figures/PMC3097115__F5.html
